# GOBP_REGULATION_OF_CELL_PROJECTION_ASSEMBLY

Organism: Homo sapiens
Source: MSigDB 2026.2.Hs, GO biological process

regulation of cell projection assembly

Members (209):
ARHGAP24, CDC42, TENM1, COBL, MSTN, ATG5, PLEKHM1, CAV1, PALM, FAM110C, MPHOSPH9, SEPTIN7, HRAS, CORO1C, RIPOR2, FUZ, MARCHF7, GPM6A, MAP4, TSLIG3A, RAP1GAP, F2RL1, MIR214, HAP1, NLGN1,
EPS8, CDC42EP3, PLXNB3, LUZP1, BBS4, RABEP2, EPS8L3, GDI2, STK26, ABI2, RAB11A, HRG, DEF8, TENM2, ARF6, ABI3, CARMIL2, TNIK, CDC42EP5, NRP1, MCIDAS, TBC1D7, IFT88, ATG3, TRPM2,
RAPGEF2, WDR44, SLIT2, EPHB2, ARAP1, RAPGEF6, MAPK15, PIK3CA, CLRN1, SDCCAG8, CDC42EP1, NEURL1, ARHGAP35, CSF2, RAP2A, ZMYND8, ARF4, ARHGAP44, TMEM216, WDPCP, SRGAP2C, C15orf62, KIF24, WNT1, DYNC2LI1,
EPHA2, RAB17, USP17L2, PLCE1, CROCC, LIMA1, RAB11FIP3, DMTN, TCHP, NRXN1, SH3YL1, FSCN1, ACTR2, RAC2, WASHC1, KIF9, CCL19, ENTR1, P2RX7, RAC1, CDC42EP2, TACSTD2, TESK1, CDKL1, HCK,
KCTD17, PPP1R35, ODAD3, BRK1, GAP43, NDEL1, DOCK11, CCL21, WRAP73, ZMYND10, MYO3B, AKIRIN1, CEP120, EPS8L1, RAB5A, RAB10, MYO10, IL5, PFN2, LIMK2, FMR1, DYNLT2B, FNBP1L, WAS, RAB29,
EVL, ODF2, CDK10, ANLN, STAP1, DCDC2, KANK1, APC, CDC42EP4, AUTS2, PODXL, RCC2, EVI5L, TWF1, DAAM2, ARPC2, IFT140, MYO3A, CCP110, AKT1, CCDC88A, RBX1, TAPT1, ATP8B1, CEP135,
MARK4, WASL, ACTR3, MIEN1, SEPTIN9, MNS1, GSK3B, HSP90AA1, PIK3R1, NCKAP1, RABL3, SYNE2, ADAMTS16, TRIM32, TBC1D30, PLEK2, CUL3, SYNE1, CTTN, LPAR1, IFT20, FER, TGFB3, STAU2, SAXO1,
P2RY12, PFN1, PRKCD, WASF2, CEP128, ODF2L, KCTD10, YAP1, CCR7, KIT, CEP97, CNTROB, CDKL5, RHOQ, CYLD, OCLN, ABITRAM, CFL1, DPYSL3, RAB3IP, RAB11B, TWF2, PLPPR5, LRRK2, EPS8L2,
CYFIP1, RALA, TNF, PPP1R16B, AVIL, KATNIP, INTU, HTT, MIR196A1

Exact source: GO:0060491
